Organism: Homo sapiens
Source: DSigDB
Evidence: Therapeutic Target Database

Inhibitor (8):
ALAD, CA2, FGF1, HMOX1, HPRT1, MPI, NOS1, PDF

Compound: NSC160436
